# negative regulation of motor neuron migration

Organism: Caenorhabditis elegans
Source: Gene Ontology annotations
Aspect: biological process
Evidence codes: IGI genetic interaction; IMP mutant phenotype

Any process that stops, prevents or reduces the frequency, rate or extent of motor neuron migration.

Genes annotated directly (2):
- egl-20 (Protein Wnt): involved in, IGI with vab-8 PMID:16516839
- vab-8 (Kinesin-like protein vab-8): involved in, IGI with egl-20 PMID:16516839; IMP PMID:16516839

Identifier: GO:1905484
Synonyms: down regulation of motor neuron migration; down-regulation of motor neuron migration; downregulation of motor neuron migration
Parent terms: is a regulation of motor neuron migration; is a negative regulation of neuron migration
Regulates: negatively regulates motor neuron migration
